# GO0032836 glomerular basement membrane development

Organism: Mus musculus
Source: miEAA, miRWalk GO mature

microRNAs (5):
- mmu-miR-30e-5p
- mmu-miR-124-3p
- mmu-miR-297a-5p
- mmu-miR-181a-5p
- mmu-let-7b-5p
